Organism: Mus musculus (genes given as human orthologs)
Source: Harmonizome dataset MPO Gene-Phenotype Associations
Set type: phenotype
Association: gene-phenotype associations from phenotyping studies of knockout mice
Measurement: association by various assays depending on phenotype

Genes (294):
A2M, ABCA5, ABCB11, ABCB4, ABCC2, ABCG2, ABCG5, ABCG8, ACADL, ACOX1, ADA, ADAR, AGPAT2, AGRP, AHR, AIRE, AKAP12, ALDH1A1, AMACR, ANGPTL3, ANK1, APOA1, APOC1, APOE, ARIH2,
ARL3, AS3MT, ASGR1, ATP8B1, ATXN2, BBS4, BCL6, BCO2, BIN3, BLOC1S4, C3, C3AR1, C4A, CAV1, CBS, CCAR2, CCKAR, CCNDBP1, CCNG1, CCR2, CCR5, CD36, CD44, CDK2, CEBPA,
CEBPB, CENPE, CES1, CFTR, CHD2, CHRM2, CHRM3, CHRM4, CLCN3, CLEC4G, CLOCK, COL1A1, CREM, CRTC2, CTNNB1, CTSV, CYGB, CYP19A1, CYP1A1, CYP1A2, CYP27A1, CYP7A1, CYP8B1, CYS1, DBI,
DEGS1, DTX1, E2F2, EFS, EGR1, EIF6, ELOVL5, ENTPD5, EPO, EPOR, ERCC1, ERFE, F2R, F2RL1, FABP1, FAH, FAIM, FAS, FASLG, FCGR2B, FECH, FGF21, FOXP3, GBA1, GCLC,
GHRH, GJB1, GLMP, GOLM1, GPAM, GPBAR1, GPR132, GRN, GSTZ1, GYS2, HABP2, HGF, HHEX, HIF1A, HMOX1, HNF1A, IFNGR1, IFT88, IGF2, IGFBP1, IKBKB, IKBKG, IL10, IL12RB2, IL2,
IL22, IL2RB, IL4R, IL6, IL6R, INHA, INSR, INVS, IQGAP2, JAK1, JARID2, JCHAIN, JUN, JUND, KL, KLB, KLF15, LAMA4, LAT, LBP, LDLR, LECT2, LEP, LEPR, LIG4,
LRP1, LRP5, LRP6, LTA, LYN, MALRD1, MAN2A1, MAP2K4, MAP3K14, MAPK9, MARK3, MAT1A, MC4R, MEFV, MGAT3, MIR122, MLXIPL, MPZL3, MTA2, MUC1, MYCN, NCKAP1L, NCOA5, NCOA6, NFE2L2,
NFKB1, NFKB2, NME1, NOS3, NOTCH1, NR0B2, NR1H3, NR1H4, NR1I2, NR3C1, ONECUT1, P2RY13, PANK1, PCSK9, PCTP, PECAM1, PEMT, PEX1, PEX2, PEX7, PHYH, PICALM, PILRA, PKD1, PKD2,
PKHD1, PLAU, PLAUR, PLG, POLB, PPARGC1A, PPIA, PRF1, PRKAB1, PRKDC, PROC, PROX1, PTPRC, PXMP2, RAF1, RB1CC1, RBCK1, RBP1, RC3H1, REG1B, RELA, RELB, RGN, RHBDD3, RHBDF2,
RXRA, SAT1, SCARA5, SCARB1, SCP2, SEC61A1, SEL1L, SELENOF, SELENOP, SENP1, SERPINC1, SGMS2, SH3BP2, SHMT1, SIK3, SIRT3, SIRT7, SLC10A2, SLC13A5, SLC19A3, SLC20A1, SLC22A1, SLC26A1, SLC27A5, SLC40A1,
SLCO1B3, SOAT2, SOCS1, SOCS2, SOD2, SPTA1, SPTB, SPTBN1, SPTLC2, STAB2, STARD10, STARD4, STAT5B, SULT1A1, SUMF1, TANK, TCF7L2, TET2, TGFB1, TGFBR2, TIMP3, TIPE2, TK1, TLR4, TNF,
TNFAIP3, TNFRSF12A, TNFRSF13B, TNFRSF1A, TNFSF10, TNIP1, TOP1MT, TP53, TRIM24, TRIM27, TSC1, TTC7A, UACA, UNC93B1, VASN, XBP1, XCL1, XYLT2, ZFP36

Gene set: abnormal hepatobiliary system physiology
any functional anomaly of the tissues of the liver or biliary system (Mammalian Phenotype Ontology, MP_0002139)
Link: http://www.informatics.jax.org/searches/Phat.cgi?id=MP:0002139
